GO0043589 skin morphogenesis
Mus musculus, miEAA, miRWalk GO mature

microRNAs (11):
mmu-miR-124-3p, mmu-miR-133a-3p, mmu-miR-181b-5p, mmu-miR-1a-3p, mmu-miR-203-3p, mmu-miR-29a-3p, mmu-miR-29b-3p, mmu-miR-301b-3p, mmu-miR-758-3p, mmu-miR-9-5p, mmu-miR-92a-3p
